Organism: Macaca mulatta
Source: Gene Ontology annotations
Aspect: molecular function
Evidence codes: IBA biological aspect of ancestor; IEA electronic annotation

Genes annotated directly (4):
- CUL4B (cullin 4B): contributes to, IEA
- DDB1 (damage specific DNA binding protein 1): contributes to, IEA
- ERCC1 (ERCC excision repair 1, endonuclease non-catalytic subunit): enables, IEA; IBA
- NBN (nibrin): enables, IEA; IBA

Genes annotated directly: enables, IBA (8):
DCLRE1C, DCLRE1A, F7DM39, RPA1, ERCC2, DCLRE1B, A0A5F7ZUD2, SMC6

Genes annotated directly: enables, IEA (42):
APEX1, APTX, AUNIP, CREBBP, CRY2, CYREN, DDB2, EP300, F6YRS3, H2AX, HMGB2, KDM4D, LOC719262, MSH2, MSH6, NEIL1, NEIL2, NEIL3, NTHL1, OGG1, PARP1, PARP2, PCNA, POLH, POLI,
POLK, RAD23A, RAD23B, REV1, RPA2, RPS3, SDE2, SIRT6, TP53BP1, TP63, UNG, XNDC1, XPC, XRCC1, XRCC5, XRCC6, ZNF432

Genes annotated directly: enables, IBA; IEA (5):
- BRCA1 (BRCA1 DNA repair associated)
- ERCC4 (ERCC excision repair 4, endonuclease catalytic subunit)
- RBBP8 (RB binding protein 8, endonuclease)
- RPA3 (replication protein A3)
- XPA (XPA, DNA damage recognition and repair factor)

Further genes annotated to more specific terms (5):
WRN POT1 MUTYH HMCES BLM

GO term: damaged DNA binding
Binding to damaged DNA.
Identifier: GO:0003684
Parent terms: is a DNA binding
Child terms with annotated genes: oxidized DNA binding (9); DNA-(abasic site) binding (2); single-strand break-containing DNA binding (3)
